Action tremor (HP:0002345)
Homo sapiens, Enrichr library Human Phenotype Ontology

Set type: genes associated with a phenotype
Resource: http://www.human-phenotype-ontology.org/

Genes (9):
ATP2B3, ATXN2, FMR1, ITPR1, JPH3, MPZ, PMP22, PPP2R2B, SCARB2
